Organism: Danio rerio
Source: FishEnrichr library GO Biological Process GeneRIF Predicted zscore
Set type: genes predicted for the term from their co-expression with genes already linked to it

Genes (111):
- acvr1l (activin A receptor, type 1 like)
- akap12b (A-kinase anchoring protein 12b)
- alcamb (activated leukocyte cell adhesion molecule b)
- apela (apelin receptor early endogenous ligand)
- arf1 (ARF GTPase 1)
- bmp2b (bone morphogenetic protein 2b)
- ccnd1 (cyclin D1)
- cdh1 (cadherin 1, type 1, E-cadherin (epithelial))
- cdt1 (chromatin licensing and DNA replication factor 1)
- cdx4 (caudal type homeobox 4)
- cers2b (ceramide synthase 2b)
- cert1a (ceramide transporter 1a)
- chd7 (chromodomain helicase DNA binding protein 7)
- chrd (chordin)
- crabp2b (cellular retinoic acid binding protein 2, b)
- csad (cysteine sulfinic acid decarboxylase)
- ctcf (CCCTC-binding factor (zinc finger protein))
- cxadr (CXADR cell adhesion molecule)
- cyp26a1 (cytochrome P450 family 26 subfamily A member 1)
- ddx39ab (DExD-box helicase 39Ab)
- dhfr (dihydrofolate reductase)
- dkc1 (dyskerin pseudouridine synthase 1)
- dld (deltaD)
- dpy30 (dpy-30 histone methyltransferase complex regulatory subunit)
- dvl2 (dishevelled segment polarity protein 2)
- efnb2b (ephrin B2b)
- eif4ebp3l (eukaryotic translation initiation factor 4E binding protein 3, like)
- elavl1a (ELAV like RNA binding protein 1a)
- epcam (epithelial cell adhesion molecule)
- esco2 (establishment of sister chromatid cohesion N-acetyltransferase 2)
- etv4 (ETS variant transcription factor 4)
- etv5b (ETS variant transcription factor 5b)
- ezh2 (enhancer of zeste 2 polycomb repressive complex 2 subunit)
- fbl (fibrillarin rRNA 2'-O-methyltransferase)
- fgf3 (fibroblast growth factor 3)
- foxa3 (forkhead box A3)
- foxh1 (forkhead box H1)
- foxi1 (forkhead box i1)
- fzd7a (frizzled class receptor 7a)
- gar1 (GAR1 ribonucleoprotein)
- gbx1 (gastrulation brain homeobox 1)
- gpc4 (glypican 4)
- gsc (goosecoid)
- gspt1l (G1 to S phase transition 1, like)
- has2 (hyaluronan synthase 2)
- hcfc1a (host cell factor C1a)
- hdac1 (histone deacetylase 1)
- her1 (hairy-related 1)
- her7 (hairy and enhancer of split related-7)
- hes3 (hes family bHLH transcription factor 3)
- hes6 (hes family bHLH transcription factor 6)
- hspb1 (heat shock protein family B (small) member 1)
- id1 (inhibitor of DNA binding 1, HLH protein)
- irx7 (iroquois homeobox 7)
- ism1 (isthmin 1)
- lamb1a (laminin subunit beta 1a)
- lft1 (lefty1)
- metap2b (methionyl aminopeptidase 2b)
- msgn1 (mesogenin 1)
- mych (myelocytomatosis oncogene homolog)
- ncaph (non-SMC condensin I complex, subunit H)
- nog1 (noggin 1)
- nop10 (NOP10 ribonucleoprotein homolog (yeast))
- nucleolin (nucleolin multifunctional protein)
- otx2a (orthodenticle homeobox 2a)
- pcna (proliferating cell nuclear antigen)
- pip5k1aa (phosphatidylinositol-4-phosphate 5-kinase, type I, alpha, a)
- plrg1 (pleiotropic regulator 1)
- polr1d (RNA polymerase I and III subunit D)
- pou5f3 (POU domain, class 5, transcription factor 3)
- prpf8 (pre-mRNA processing factor 8)
- ptbp1a (polypyrimidine tract binding protein 1a)
- rac1a (Rac family small GTPase 1a)
- racgap1 (Rac GTPase activating protein 1)
- rad21a (RAD21 cohesin complex component a)
- rap1aa (RAP1A, member of RAS oncogene family a)
- rarab (retinoic acid receptor, alpha b)
- ror2 (receptor tyrosine kinase-like orphan receptor 2)
- ruvbl2 (RuvB-like AAA ATPase 2)
- sae1 (SUMO1 activating enzyme subunit 1)
- sall4 (spalt-like transcription factor 4)
- sfrp1a (secreted frizzled-related protein 1a)
- slc16a1b (solute carrier family 16 member 1b)
- slc26a6l1 (solute carrier family 26 member 6, like 1)
- slc5a12 (solute carrier family 5 member 12)
- smarca4a (SWI/SNF related BAF chromatin remodeling complex subunit ATPase 4a)
- smo (smoothened, frizzled class receptor)
- snai1a (snail family zinc finger 1a)
- snu13b (SNU13 homolog, small nuclear ribonucleoprotein b (U4/U6.U5))
- snw1 (SNW domain containing 1)
- sox11b (SRY-box transcription factor 11b)
- sox19a (SRY-box transcription factor 19a)
- ssrp1a (structure specific recognition protein 1a)
- stm (starmaker)
- tbx16 (T-box transcription factor 16)
- tbxta (T-box transcription factor Ta)
- tcf3a (transcription factor 3a)
- tdgf1 (teratocarcinoma-derived growth factor 1)
- tnpo2a (transportin 2a)
- utp25 (UTP25 small subunit processor component)
- vangl2 (VANGL planar cell polarity protein 2)
- vox (ventral homeobox)
- vrtn (vertebrae development associated)
- wee1 (WEE1 G2 checkpoint kinase)
- wls (Wnt ligand secretion mediator)
- wnt11 (wingless-type MMTV integration site family, member 11)
- wnt3a (wingless-type MMTV integration site family, member 3A)
- wnt5b (wingless-type MMTV integration site family, member 5b)
- wnt8a (wingless-type MMTV integration site family, member 8a)
- yap1 (Yes1 associated transcriptional regulator)
- ybx1 (Y box binding protein 1)

Set: negative regulation of fibroblast growth factor receptor signaling pathway (GO:0040037)
